# gamma-catenin-TCF7L2 complex

Organism: Mus musculus
Source: Gene Ontology annotations
Aspect: cellular component
Evidence codes: IEA electronic annotation; ISO sequence orthology

A protein complex that contains gamma-catenin and TCF7L2 (TCF4), binds to the TCF DNA motif within a promoter element, and is involved in the regulation of WNT target gene transcription.

Genes annotated directly (1):
- Jup (junction plakoglobin): part of, IEA; ISO

Identifier: GO:0071665
Synonyms: gamma-catenin-TCF4 complex; plakoglobin-TCF4 complex
Parent terms: is a catenin-TCF7L2 complex
